Organism: Mus musculus
Source: UniBind robust binding sites (part 1 of 2)
Method: ChIP-seq peaks with a well-placed motif match, within 1000 bases of a transcription start site; from most of the collection's experiments

Genes with a site, most supported first (3435):
Gm37329, Lypla1, Gm37988, Adhfe1, ENSMUSG00000079671, Prex2, Gm37409, Terf1, Rpl7, Gm28095, Eloc, D030040B21Rik, Gsta3, ENSMUSG00000093963, ENSMUSG00000102766, Lmbrd1, Spata31e2, ENSMUSG00000101514, Ptp4a1, Gm37591, Gm42417, Vwa3b, Inpp4a, ENSMUSG00000102231, Gm16151,
Mir6349, Rnf149, Il1r1, Slc39a10, Gm8357, Gm17767, Stat1, Osgepl1, Coq10b, ENSMUSG00000103030, Mob4, 1700066M21Rik, 4930558J18Rik, Ndufb3, Hycc2, Trak2, Stradb, Mpp4, Sumo1, Wdr12, ENSMUSG00000103215, Pard3bos3, Eef1b2, Ndufs1, Acadl,
Cps1, Fn1, Apol7d, ENSMUSG00000099707, ENSMUSG00000093843, Xrcc5, Smarcal1, Rpl37a, Gm29186, ENSMUSG00000100444, Tns1, Cxcr1, Aamp, Pnkd, Cnot9, Usp37, Cyp27a1, Cnppd1, Retreg2, Zfand2b, Farsb, Mogat1, Cul3, Armc9, Cops7b,
Ngef, Neu2, Atg16l1, Usp40, Gm15375, Spp2, Cops8, Gm29101, Ndufa10, Gm28086, Hdlbp, Septin2, Sept2, Stk25, Gm28536, Dtymk, D2hgdh, Gin1, Vps4b, ENSMUSG00000100457, Rnu4atac, ENSMUSG00000107722, Clasp1, Gm29454, Dbi,
3110009E18Rik, Slc35f5, Gpr39, Nckap5, Acmsd, Zranb3, R3hdm1, C4bp, Dyrk3, Rassf5, Ctse, Pm20d1, Rab29, Nucks1, Elk4, Klhdc8a, Mdm4, Gm29257, Ppp1r15b, Gm26616, Plekha6, Etnk2, Gm8596, Gm38140, Adipor1,
Klhl12, Gm37935, Rabif, ENSMUSG00000096712, Timm17a, Gm37799, ENSMUSG00000097113, Nr5a2, Cfhr3, Cfhr2, Cfh, Gm37777, Tpr, Odr4, Prg4, Swt1, Trmt1l, 2810414N06Rik, Tsen15, A830008E24Rik, Stx6, Gm38038, Tor1aip1, Tor1aip2, Tor3a,
Angptl1, Gm28693, Sec16b, Serpinc1, Cenpl, Dars2, Klhl20, Prdx6, Vamp4, Fmo1, Fmo2, Gm16548, Slc19a2, Nme7, Blzf1, Atp1b1, ENSMUSG00000103383, Adcy10, Mpzl1, ENSMUSG00000103242, Creg1, Pou2f1, Gm26665, Tada1, Rxrg,
Nuf2, Hsd17b7, 3110045C21Rik, Uap1, Gm37748, Nos1ap, Atf6, Nr1i3, Pfdn2, Nit1, Alyref2, ENSMUSG00000091993, ENSMUSG00000094668, Pex19, Slamf9, Dusp23, Crp, Apcs, Kmo, Gm37106, ENSMUSG00000102432, Drc8, Ahctf1, Cdc42bpa, Coq8a,
Psen2, Sde2, Lefty1, Tmem63a, 1700047M11Rik, ENSMUSG00000102234, Dusp10, 1700056E22Rik, Mtarc1, Mtarc2, Rab3gap2, Gm2061, Rrp15, ENSMUSG00000097784, Gm37929, Angel2, Atf3, D730003I15Rik, Ppp2r5a, Traf5, Gm26879, Hsd11b1, Gm38118, G0s2, Gm16897,
ENSMUSG00000103867, A330023F24Rik, Mir29c, Cr1l, Esr1, Cnksr3, Gm48728, Adgb, Utrn, Gm40604, Abracl, Gm18942, ENSMUSG00000110938, Pex7, Rpl32l, Aldh8a1, Gm48386, E030030I06Rik, Vnn3, Enpp3, Arg1, ENSMUSG00000112758, L3mbtl3, Gm48215, Hint3,
Calhm6, Tube1, Fam229b, ENSMUSG00000111055, Gm16364, Mfsd4b3-ps, Slc60a2a, Gm31992, Gtf3c6, ENSMUSG00000065870, Snord3a, Zbtb24, Cd164, ENSMUSG00000090708, Snx3, ENSMUSG00000111377, Gm47388, Ranbp2, Dnajb12, Psap, Pcbd1, Tysnd1, Supv3l1, 4930507D05Rik, Vps26a,
Hnrnph3, Pbld2, Mypn, Gm31763, Jmjd1c, Nrbf2, 4930543I11Rik, Gm29774, Rhobtb1, Ank3, ENSMUSG00000052426, Cisd1, Ipmk, Gucd1, Gstt1, Mmp11, Chchd10, Vpreb3, Gm10787, Col18a1, Cfap410, Pdxk, Hacl2, Or1i2, ENSMUSG00000095615,
Gpx4, Fam174c, Csnk1g2, Gadd45b, Eef2, Dapk3, ENSMUSG00000053603, Apba3, Mrpl54, ENSMUSG00000112110, Uqcc6, Txnrd1, ENSMUSG00000089451, Hsp90b1, Ttc41, ENSMUSG00000092686, ENSMUSG00000054027, Igf1, Arl1, Gm4925, Nr1h4, Slc17a8, Scyl2, 1500026H17Rik, Actr6,
Bltp3b, Mir1931, Hal, Gm18391, Nr2c1, Tmcc3, Gm48882, Cradd, 2310039L15Rik, Btg1, Gm48507, Gm48761, Gm34574, Gm34921, ENSMUSG00000112082, Gm34983, Tmtc2, Gm15663, Acss3, Lin7a, Csrp2, ENSMUSG00000112246, Glipr1, Atxn7l3b, ENSMUSG00000097185,
Thap2, Lgr5, Rab3ip, ENSMUSG00000112627, Yeats4, Gm48772, Cand1, Gm48435, ENSMUSG00000112539, Gm35865, Gm36041, Mon2, Slc16a7, Tspan31, A730063M14Rik, Gm23664, Dctn2, Mars1, Gm23819, Stat6, Rdh1, Rdh16f1, Rdh7, Naca, Rbms2,
Spryd4, Pan2, Cnpy2, Coq10a, Esyt1, Gm29585, Rpl41, Pym1, ENSMUSG00000097691, Gm31793, Pes1, Sec14l4, Mtfp1, Lif, Gm11963, Gck, Gm11967, Ddx56, Tmed4, ENSMUSG00000086839, Purb, Ccm2, Gm24000, Tbrg4, Upp1,
Ddc, Cobl, Pno1, Dnaaf10, Gm12016, Meis1, Lgalsl, Gm12037, Ehbp1, Zrsr1, Commd1, Pus10, Pex13, Fancl, Rps27a, Clhc1, Rtn4, Sptbn1, ENSMUSG00000085772, Nprl3, Mir103-1, Mat2b, Ttc1, Timd2, Zfp62,
Tbc1d9b, Canx, Hnrnph1, Clk4, Msantd5l, Trappc2b, Vdac1, 9530068E07Rik, Hspa4, Aff4, Leap2, Mir7671, Irf1, Slc22a4, Atox1, Galnt10, Gm12249, Cnot8, Mrpl22, Sh3bp5l, Zfp672, Zfp39, ENSMUSG00000086063, Trim17, H2ac25,
H2bc26, ENSMUSG00000106175, Mrpl55, 2610507I01Rik, Pld6, Cops3, Med9, Med9os, Pemt, Alkbh5, Shmt1, Dhrs7b, Tmem11, Slc47a1, Gm45605, ENSMUSG00000072847, Myh4, Ndel1, Rpl26, Ctc1, Snord118, Gm12306, Per1, Cntrob, Trappc1,
Mpdu1, Mir1934, Eif4a1, Tnfsf13, Polr2a, Chrnb1, 2810408A11Rik, Neurl4, Eif5a, Ctdnep1, Elp5, ENSMUSG00000105100, Gabarap, Phf23, Med11, Psmb6, Inca1, Rabep1, Dhx33, Med31, 4930563E22Rik, ENSMUSG00000084599, Ggt6, Zzef1, Cyb5d2,
Haspin, Shpk, Aspa, Cluh, Mnt, Mir6926, Serpinf1, Gm12336, Mir22hg, Tlcd2, Timm22, Gosr1, Gm45027, Trp53i13, Abhd15, Nufip2, Pipox, Flot2, Eral1, Fam222b, Nek8, Tlcd1, Wsb1, Rab11fip4os2, Crlf3,
Atad5, Tefm, ENSMUSG00000109297, ENSMUSG00000064856, Ap2b1, Taf15, Ccl9, Wfdc21, Hnf1b, Acaca, Lhx1, Chct1, Bcas3, Brip1, Brip1os, Rnft1, Gdpd1, Gm11479, Smg8, Ska2, Prr11, ENSMUSG00000095969, ENSMUSG00000098925, ENSMUSG00000105115, Mtmr4,
Dynll2, Akap1, Gm23507, Scpep1os, Scpep1, Pctp, Utp18, Mbtd1, Nme2, Ankrd40cl, Ankrd40, Rsad1, Kat7, Gm11520, Gm11522, Phb1, ENSMUSG00000085578, 4833417C18Rik, Pnpo, Sp2, Psmb3, Cwc25, Snora21, Rpl23, Med1,
Thra, Nr1d1, Gm12359, Casc3, Rara, Igfbp4, Dhx58, Stat5b, Stat5a, Stat3, Plekhh3, Coa3, Cntd1, G6pc1, Gm52986, Rpl27, Rnd2, Nbr1, Brca1, Dusp3, Cfap97d1, Hdac5, Mir8101, Tmub2, Slc25a39,
Grn, 2410004I01Rik, Dcakd, Nmt1, Plekhm1, Gosr2, C130046K22Rik, Tanc2, Taco1, ENSMUSG00000085255, Ddx42, Ccdc47, Smarcd2, Ddx5, Cep95, 1810010H24Rik, Gm11714, Apoh, E030025P04Rik, Arsg, Abca8b, Abca6, Abca5, Map2k6, Sox9,
Cpsf4l, Fdxr, Mir3968, Slc16a5, Gm25364, Llgl2, Erln, H3f3b, Tmc6, Cyth1, Usp36, Gm11747, ENSMUSG00000085548, Mrpl12, Slc25a10, Pcyt2, Sirt7, Mir6936, Mafg, Pycr1, Aspscr1, Gm11773, Sectm1b, Rab40b, Tbcd,
Dnmt3aos, Dnmt3a, Cenpo, Ptrhd1, Wdcp, Gm48633, Apob, Laptm4a, Wdr35, ENSMUSG00000113283, Gm48558, Gm49326, Iah1, Cys1, Gm47705, Adi1, Trappc12, Gm31508, Dld, Dus4l, Cog5, ENSMUSG00000112171, Gm18726, Nampt, Gm19056,
Gm18622, Sypl1, 4933406C10Rik, Atxn7l1, F730043M19Rik, Polr1f, Agmo, Ifrd1, Gm7008, Mir1938, Dock4, Pnpla8, Gm47096, Hectd1, ENSMUSG00000064489, ENSMUSG00000064663, ENSMUSG00000096349, Slc25a21, ENSMUSG00000086372, Foxa1, Gemin2, Pnn, Rpl21-ps3, Mia2, Nemf,
Gm6316, Nin, 4930404H11Rik, ENSMUSG00000084463, Jkamp, L3hypdh, ENSMUSG00000113143, Dhrs7l, Dhrs7, Gm48143, Trmt5, Slc38a6, D830013O20Rik, Gm8075, Mthfd1, Gm47525, AI463170, Fntb, Churc1, Pals1, Rdh11, Zfp36l1, ENSMUSG00000097729, Dcaf5, Srsf5,
ENSMUSG00000112880, Slc10a1, S2bpcox16, Synj2bp, Gm17191, ENSMUSG00000091947, Dpf3, Rbm25, Gm29361, Gm47748, Numb, Acot2, Acot4, ENSMUSG00000113475, Acot3, Gm40474, Acot5, Mideas, Entpd5, Aldh6a1, Lin52, Fcf1, Arel1, Ylpm1, Acyp1,
Ift43, Cipc, Gm6566, Gstz1, Ahsa1, Vipas39, ENSMUSG00000106561, Gm48873, Gm8557, Snw1, ENSMUSG00000086689, Sel1l, Zc3h14, Gm26839, Dglucy, Gm48771, Ddx24, Serpina6, Serpina1b, Serpina1d, Serpina1c, Serpina11, Serpina3k, Serpina3m, Serpina3n,
Gm47650, Gskip, Vrk1, Ccnk, Setd3, ENSMUSG00000098709, Gm27528, Gm34667, Ppp2r5c, Gm19605, Tecpr2, Cinp, Ankrd9, Gm48632, Mark3, Trmt61a, Mir3073a, Mir3073b, Mir203, Crip2, Esyt2, Gm48079, Gdi2, ENSMUSG00000113259, Akr1c14,
Akr1c19, Wdr37, Gm48374, Idi1, Gm48574, Gtpbp4, ENSMUSG00000113543, Gm28155, Gm8784, Ero1b, B3galnt2, Tbce, Yae1d1, Trim27, Zkscan3, ENSMUSG00000082396, H2ac12, ENSMUSG00000104608, ENSMUSG00000104750, H4c8, Gm11335, H3c6, H2bc6, H1f4, ENSMUSG00000080741,
H4c3, Hfe, Gm11338, ENSMUSG00000087173, Slc17a4, Gpld1, Mrs2, Uqcrfs1, Serpinb9, Nqo2, 4930447K03Rik, 1700011B04Rik, ENSMUSG00000100932, ENSMUSG00000114828, ENSMUSG00000114732, ENSMUSG00000114800, Gm46411, Dsp, ENSMUSG00000103789, ENSMUSG00000114525, Bloc1s5, Gm47400, Gcnt2, ENSMUSG00000114662, Tmem14c,
Gm10790, Sirt5, Nol7, Ranbp9, Gm47683, Mcur1, Dtnbp1, 5033430I15Rik, Atxn1, Nup153, Kif13a, Tpmt, Gm48581, Rnf144b, Phf2, ENSMUSG00000086889, Omd, Iars1, Cks2, Gadd45g, Gm37872, ENSMUSG00000113399, Sptlc1, ENSMUSG00000089341, Fgfr4,
Grk6, Caml, Smad5, ENSMUSG00000098328, ENSMUSG00000098614, ENSMUSG00000098732, Ubqln1, Rpl13-ps2, Naa35, Isca1, ENSMUSG00000089875, Tut7, ENSMUSG00000114354, Gm47585, Gm47602, Ptch1, Prxl2c, Ctsl, Slc71a2, ENSMUSG00000110393, Ptdss1, Mterf3, Gm28557, Zfp458, Zfp457,
Zfp595, Gm17039, Gm28044, Zfp953, Zfp874a, Gm38307, Zfp58, Zfp87, Gm26965, Zfp748, 9430065F17Rik, Zfp729a, ENSMUSG00000114923, Zfp273, Tent4a, ENSMUSG00000113790, Clptm1l, Tert, Slc12a7, Erap1, Cast, Ell2, ENSMUSG00000114125, Arrdc3, ENSMUSG00000114554,
9330111N05Rik, Gm4211, Adgrv1, Lysmd3, Cox7c, Rps23, Atg10, Acot12, 4833422C13Rik, Fam151b, Homer1, Gm48133, Fam169a, ENSMUSG00000114425, Btf3, Gm9828, Tmem171, Fcho2, Bdp1, Gtf2h2, Kdg4, Pik3r1, Adamts6, Smim15, Pde4d,
Plk2, Gm15324, Gm15322, Il6st, Ccno, Arl15, ENSMUSG00000093072, Mocs2, Mrps30, ENSMUSG00000097411, Nnt, ENSMUSG00000116207, 1700074H08Rik, Rpp14, Acox2, ENSMUSG00000089785, Ptprg, Oxsm, Gm47794, Rarb, Gm48162, Gm48312, ENSMUSG00000084722, Rpl15, Nkiras1,
Ube2e2, Gm21738, Nudt13, Ndst2, Vcl, Lrmda, Polr3a, Gm32307, Ppif, Pde12, ENSMUSG00000096052, Mir7672, Gm35164, Sfmbt1, Itih3, Nisch, Hacl1, Btd, Gm49387, Dph3, Oxnad1, Gm23946, Fam25a, A930038B10Rik, Gm49034,
Tspan14, Mat1a, Mbl1, Txndc16, Gpr137c, Ero1a, ENSMUSG00000086124, Cgrrf1, ENSMUSG00000061510, Samd4, ENSMUSG00000115100, Atg14, ENSMUSG00000115571, Tmem260, Naa30, Tlr11, Rnase4, Ang, Mettl17, Zfp219, Gm49086, Gm49256, Or5au1, Oxa1l, Prmt5,
1700123O20Rik, Pabpn1, Ngdn, Psme1, Emc9, Tgm1, Rabggta, Gm16573, 2410022M11Rik, Eef1akmt1, 1700039M10Rik, Sap18, Mir3077, Cab39l, Setdb2, Cdadc1, Nup58, Tnfrsf19, Ctsb, Gata4, Pinx1, Zfp395, Gm48449, Chrna2, ENSMUSG00000057913,
Mir6539, Sorbs3, Gm49417, Nudt18, Gm4251, Gm16549, Lpar6, Cpb2, Tpt1, Gm4285, Tsc22d1, 1700108F19Rik, Gm48968, Mtrf1, Kbtbd7, Sugt1, Tdrd3, ENSMUSG00000115821, Commd6, Cln5, Rbm26, Tgds, Rap2a, Ghr, Rimoc1,
Gm2093, C6, Ttc33, ENSMUSG00000087532, C9, Lifr, Wdr70, Nadk2, Ugt3a2, Ugt3a1, Prlr, Brix1, Rad1, Gm48996, Retreg1, Ank, Otulin, Trio, Cpq, Vps13b, Cox6c, Polr2k, ENSMUSG00000115715, Gm34150, Ncald,
Gm24833, Rrm2b, ENSMUSG00000115249, Gm22353, Ubr5, Gm49312, Klf10, Gm49077, ENSMUSG00000084562, Eny2, Nudcd1, 4930548G14Rik, Rad21, Deptor, Sntb1, ENSMUSG00000115200, Zhx2, Sack1a, Fbxo32, Gm15943, Tyw2, Trib1, A1bg, Gm37947, ENSMUSG00000098308,
ENSMUSG00000093387, Slc45a4, ENSMUSG00000101132, Gm37042, ENSMUSG00000100287, Top1mt, Scrib, ENSMUSG00000115332, ENSMUSG00000115946, Oplah, Gpaa1, Mroh1, Dgat1, Adck5, Slc33a2, ENSMUSG00000116413, Apol9b, Myh9, Gm26329, Mpst, Gm36738, Josd1, Sun2, Gm16576, Rpl3,
ENSMUSG00000105167, Mief1, Rps19bp1, Mrtfa, 4930483J18Rik, Xpnpep3, St13, Gm49406, Tef, Gm17597, Aco2, Phf5a, Xrcc6, Desi1, Gm49502, Smdt1, Cyp2d22, Gm19267, Gm49421, Gm49419, Cyp2d38-ps, Cyp2d26, Poldip3, Rnu12, Pacsin2,
Tspo, Atxn10, Ttc38, Zbed4, Tubgcp6, Dennd6b, C230037L18Rik, Kif21a, Yaf2, Slc38a4, Ccnt1, ENSMUSG00000091050, Ddx23, Tuba1b, ENSMUSG00000116223, Tuba1c, Mcrs1, 1700120C14Rik, Tmbim6, Gm18890, Atf1, Tmt1a, Gm5475, Tfcp2, Cela1,
Acvr1b, Nr4a1, Gm36026, Krt18, Eif4b, Tns2, Soat2, Prr13, Gm10830, ENSMUSG00000101356, Copz1, Naa60, Gm20695, Trap1, Vasn, Nmral1, Nagpa, Alg1, Pmm2, Tmem186, Carhsp1, Litaf, ENSMUSG00000076258, Rsl1d1, 2610020C07Rik,
Snx29, Cpped1, Pkp2, ENSMUSG00000089861, Hic2, Gm49573, Serpind1, Snap29, Pi4ka, Crkl, Ess2, AA914427, ENSMUSG00000087556, Ap2m1, Abcf3, Gm15760, Eif4g1, Ehhadh, Ahsg, Fetub, Hrg, Kng2, Kng1, Eif4a2, C730014E05Rik,
St6gal1, BC106179, Bcl6, Gm37419, Gm49518, Gm31583, Gm41434, Mir28a, A230028O05Rik, Opa1, Gm26569, 4632428C04Rik, Cpn2, Gp5, ENSMUSG00000116570, Acap2, Gm49736, Tnk2, Gm26769, Snx4, Zfp148, 1700007L15Rik, Itgb5, Kalrn, Mylk,
Slc49a4, Gm23080, Rabl3, Gtf2e1, Hgd, Cox17, ENSMUSG00000095464, Pla1a, Tmem39a, Gm19522, Zbtb20, Ccdc191, Qtrt2, Gtpbp8, Dppa2, Cd47, Bbx, Cblb, Rpl24, Gm28037, Nit2, Tbc1d23, Cldnd1, Pros1, Nrip1,
ENSMUSG00000102344, D16Ertd472e, Gm49228, Gm32624, Usp16, Hunk, Mrap, Olig1, Ifnar2, Cryzl1, Smim11, Rcan1, Morc3, ENSMUSG00000116927, Cldn14, Hlcs, Lca5l, B230307C23Rik, ENSMUSG00000097874, Tfb1m, 1700102H20Rik, Gm41517, Tmem242, Prkn, Pacrg,
Plg, Gm49959, Mrpl18, Tcp1, Acat2, Sod2, Wdr27, 1600012H06Rik, Fam120b, ENSMUSG00000116718, Riok2, Gm53028, Ppp2r1a, Gm49761, Zfp53, Zfp945, Zfp13, Hcfc1r1, Thoc6, Tbc1d24, Tedc2, Rnps1, D330041H03Rik, Zfp598, Tbl3,
Hagh, Fahd1, Uqcc4, Unkl, Ube2i, Ciao3, Jmjd8, Stub1, Rab40c, Capn15, 1700022N22Rik, Rab11fip3, Luc7l, Gm50274, Ergic1, Kifc5b, Rps10, Bltp3a, Taf11, Gm49801, Anks1, Zfp523, ENSMUSG00000088022, ENSMUSG00000117084, Gm49839,
Slc26a8, Mapk14, Kctd20, ENSMUSG00000117080, Stk38, ENSMUSG00000117007, Trp53cor1, Mtch1, Gm36199, Gm50245, Gm15318, Ndufv3, Cbs, ENSMUSG00000097305, ENSMUSG00000116414, Pglyrp2, Cyp4f15, Zfp871, ENSMUSG00000091968, Cyp4f14, Cyp4f41-ps, Zfp472, Ndufa7, Rps28, Cd320,
Kifc1, Ppt2, Gm20460, Cfb, C2, Gm20547, Zbtb12, 1110038B12Rik, Gm25744, Hspa1b, Bag6, Prrc2a, Gm17705, Atp6v1g2, Nfkbil1, H2-D1, H2-Q4, ENSMUSG00000079505, Atat1, Abcf1, H2-T13, Trim39, Trim15, Rnf39, Ppp1r11,
Polr1has, Polr1h, H2-M6-ps, ENSMUSG00000118642, Cenpq, Mmut, Adgrf1, Rcan2, Cdc5l, B230354K17Rik, F630040K05Rik, Gtpbp2, Lrrc73, Gm5093, Gnmt, Rpl7l1, Tomm6, Tomm6os, Mocs1, Gm20540, Rab5a, Pot1b, Stap2, Sh3gl1, Plin5,
ENSMUSG00000106418, Rpl36, Lonp1, Dus3l, Gtf2f1, ENSMUSG00000109739, Slc25a23, C3, Nudt12, Dreh, Zbtb14, ENSMUSG00000117069, Gm20703, Tgif1, Myl12a, Gm49909, Lpin2, Spdyaos, Ypel5, Lclat1, Xdh, Slc30a6, Fam98a, Cebpzos, ENSMUSG00000088453,
Srsf7, Ttc39d, Gemin6, ENSMUSG00000117375, Map4k3, ENSMUSG00000054957, Cox7a2l, Gm19696, Zfp36l2, Prepl, Camkmt, Gm30117, 2010106C02Rik, Gm30794, ENSMUSG00000117414, Crem, Cul2, Map3k8, 4833419F23Rik, Gm50096, Svil, Epc1, ENSMUSG00000092097, Gm7523, Thoc1,
Usp14, Ttc39c, ENSMUSG00000117573, Cabyr, Osbpl1a, Aqp4, Dsc2, ENSMUSG00000117627, Rnf125, Mapre2, Zfp35, Zfp24, Mocos, Ammecr1l, Wdr36, Stard4, Hspa9, Ctnna1, Sil1, Gm50149, Snhg4, Slc23a1, Slc4a9, Tmco6, Ndufa2,
Ik, ENSMUSG00000065145, Gm8302, Kcnn2, ENSMUSG00000118074, ENSMUSG00000088804, ENSMUSG00000117780, ENSMUSG00000093158, Gm49975, Dmxl1, Cd63-ps, Srfbp1, Gm27026, Cep120, Gm50366, Gramd2b, Hmgxb3, Txnl1, Wdr7, Rps15-ps3, Nars1, Nedd4l, Chmp1b, Gm50169, Mppe1,
Mir7219, Poli, ENSMUSG00000117767, Zbtb7c, Ier3ip1, ENSMUSG00000117732, Gm26014, Hsbp1l1, Atp9b, Ptgr3, Cndp1, ENSMUSG00000089744, Gm45871, 1810055G02Rik, Gstp1, Gstp3, Cdk2ap2, Rps6kb2, Rhod, A930001C03Rik, 2010003K11Rik, Pcx, Mrpl11, Gm50203, Sf3b2,
Sart1, Mus81, ENSMUSG00000117966, Rela, Slc25a45, Dpf2, Gm42067, Cdca5, Zfpl1, Snx15, Ppp2r5b, Prdx5, Esrra, Atl3, Slc22a26, Slc22a28, Slc22a30, Wdr74, Hnrnpul2, Ttc9c, Eef1g, Fads2, Tmem216, Prpf19, Ccdc86,
ENSMUSG00000101264, Ms4a6b, Mrpl16, Patl1, Dtx4, Fam111a, ENSMUSG00000086213, Or5b94, Gna14, ENSMUSG00000117699, ENSMUSG00000118270, Ostf1, Nmrk1, C730002L08Rik, 1110059E24Rik, Gm50136, 2410080I02Rik, Klf9, Tjp2, Zng1, Pum3, ENSMUSG00000100075, A930007I19Rik, Il33, A1cf,
ENSMUSG00000118168, Ankrd22, Fas, Slc16a12, Gm50116, Mir107, ENSMUSG00000117990, Ppp1r3c, Tnks2, A330032B11Rik, Kif11, Rbp4, Cyp2c53-ps, Cyp2c72-ps, Cyp2c38, Cyp2c39, Cyp2c67, Cyp2c68, Cyp2c69, Cyp2c37, Cyp2c54, Cyp2c50, Cyp2c70, ENSMUSG00000114796, Blnk,
Frat1, Mms19, Pi4k2a, Marveld1, Gm16541, Got1, Cutc, Cox15, Cpn1, Cyp2c23, Chuk, Scd1, 4930414N06Rik, Lzts2, Oga, Pprc1, Nolc1, Gm50306, Cyp17a1, Gm6967, Borcs7, Nt5c2, Taf5, Sh3pxd2a, Smndc1,
ENSMUSG00000117768, Gm16299, Shoc2, Bbip1, Gpam, Mir6715, Gm22271, Habp2, Dclre1a, Nhlrc2, Trub1, Mir5623, Gfra1, Cacul1, ENSMUSG00000095530, ENSMUSG00000105118, Sfxn4, Prdx3, Rpp38, Meig1, Cdnf, Msantd7, Hspa14, Phyh, Optn

Transcription factor: Nfil3 (nuclear factor, interleukin 3, regulated)
